Organism: Drosophila melanogaster
Source: Gene Ontology annotations
Aspect: biological process
Evidence codes: IEA electronic annotation; ISS sequence or structural similarity; TAS traceable author statement

Genes annotated directly (2):
- norpA (no receptor potential A): involved in, TAS PMID:10611962
- LPCAT (Lysophosphatidylcholine acyltransferase): involved in, ISS

Genes annotated directly: involved in, IEA (10):
- Agpat1 (1-Acylglycerol-3-phosphate O-acyltransferase 1)
- Agpat2 (1-Acylglycerol-3-phosphate O-acyltransferase 2)
- bbc (bb in a boxcar)
- CG33116 (uncharacterized protein)
- CG7149 (uncharacterized protein)
- CLS (Cardiolipin synthase)
- Inos (myo-inositol-1-phosphate synthase)
- mino (minotaur)
- Pis (Phosphatidylinositol synthase)
- Pisd (Phosphatidylserine decarboxylase)

Further genes annotated to more specific terms (95):
- Acsl (Acyl-CoA synthetase long-chain)
- Arv1 (ACAT-related protein required for viability 1)
- Atg14 (Autophagy-related 14)
- Atg6 (Autophagy-related 6)
- Cds (CDP-diacylglycerol synthase)
- CG11200 (uncharacterized protein)
- CG13978 (uncharacterized protein)
- CG15880 (uncharacterized protein)
- CG17026 (uncharacterized protein)
- CG17027 (uncharacterized protein)
- CG17028 (uncharacterized protein)
- CG17029 (uncharacterized protein)
- CG2201 (uncharacterized protein)
- CG33331 (uncharacterized protein)
- CG34384 (uncharacterized protein)
- CG3632 (uncharacterized protein)
- CG42271 (uncharacterized protein)
- CG4907 (uncharacterized protein)
- CG5342 (uncharacterized protein)
- CG5608 (uncharacterized protein)
- CG6051 (uncharacterized protein)
- CG6790 (uncharacterized protein)
- CG7840 (uncharacterized protein)
- CG7990 (uncharacterized protein)
- CG9389 (uncharacterized protein)
- CG9391 (uncharacterized protein)
- Cpes (Ceramide phosphoethanolamine synthase)
- Dgk (Diacyl glycerol kinase)
- Dhdds (Dehydrodolichyl diphosphate synthase subunit)
- Dolk (Dolichol kinase)
- Dpm1 (Dolichyl-phosphate mannosyltransferase subunit 1)
- Dpm2 (Dolichyl-phosphate mannosyltransferase subunit 2)
- Dpm3 (Dolichyl-phosphate mannosyltransferase subunit 3)
- eas (easily shocked)
- fab1 (fab1 kinase)
- FIG4 (FIG4 phosphoinositide 5-phosphatase)
- Fpps (Farnesyl pyrophosphate synthase)
- frj (farjavit)
- fwd (four wheel drive)
- Hyccin (hyccin)
- Idi (Isopentenyl-diphosphate delta isomerase)
- IP3K1 (Inositol 1,4,5-triphosphate kinase 1)
- IP3K2 (Inositol 1,4,5-triphosphate kinase 2)
- Ip6k (Inositol hexakisphosphate kinase)
- Mppe (Metallophosphoesterase)
- Mvd (Mevalonate diphosphate decarboxylase)
- Mvk (Mevalonate kinase)
- nes (nessy)
- Pcyt1 (Phosphocholine cytidylyltransferase 1)
- Pcyt2 (Phosphocholine cytidylyltransferase 2)
- Pect (Phosphoethanolamine cytidylyltransferase)
- PGAP2 (Post-GPI attachment to proteins 2)
- PGAP3 (Post-GPI attachment to proteins 3)
- PGAP5 (Post-GPI attachment to proteins 5)
- PGS1 (Phosphatidylglycerophosphate synthase 1)
- Pi3K21B (Pi3K21B)
- Pi3K59F (Phosphatidylinositol 3-kinase 59F)
- Pi3K68D (Phosphatidylinositol 3-kinase 68D)
- Pi3K92E (Phosphatidylinositol 3-kinase 92E)
- Pi4KIIalpha (Phosphatidylinositol 4-kinase II alpha)
- Pi4KIIIalpha (Phosphatidylinositol 4-kinase III alpha)
- PIG-A (Phosphatidylinositol glycan anchor biosynthesis class A)
- PIG-B (Phosphatidylinositol glycan anchor biosynthesis class B)
- PIG-C (Phosphatidylinositol glycan anchor biosynthesis class C)
- PIG-F (Phosphatidylinositol glycan anchor biosynthesis class F)
- PIG-G (Phosphatidylinositol glycan anchor biosynthesis class G)
- PIG-H (Phosphatidylinositol glycan anchor biosynthesis class H)
- PIG-K (Phosphatidylinositol glycan anchor biosynthesis class K)
- PIG-L (Phosphatidylinositol glycan anchor biosynthesis class L)
- PIG-M (Phosphatidylinositol glycan anchor biosynthesis class M)
- PIG-N (Phosphatidylinositol glycan anchor biosynthesis class N)
- PIG-O (Phosphatidylinositol glycan anchor biosynthesis class O)
- PIG-P (Phosphatidylinositol glycan anchor biosynthesis class P)
- PIG-Q (Phosphatidylinositol glycan anchor biosynthesis class Q)
- PIG-S (Phosphatidylinositol glycan anchor biosynthesis class S)
- PIG-U (Phosphatidylinositol glycan anchor biosynthesis class U)
- PIG-V (Phosphatidylinositol glycan anchor biosynthesis class V)
- PIG-Wa (Phosphatidylinositol glycan anchor biosynthesis class W a)
- PIG-Wb (Phosphatidylinositol glycan anchor biosynthesis class W b)
- PIG-X (Phosphatidylinositol glycan anchor biosynthesis class X)
- PIG-Z (Phosphatidylinositol glycan anchor biosynthesis class Z)
- PIP4K (Phosphatidylinositol 5-phosphate 4-kinase)
- PIP5K59B (Phosphatidylinositol 4-phosphate 5-kinase 59B)
- Pld (Phospholipase D)
- Pmvk (Phosphomevalonate kinase)
- Pss (Phosphatidylserine synthase)
- PTPMT1 (Protein tyrosine phosphatase, mitochondrial 1)
- puml (pummelig)
- rdgA (retinal degeneration A)
- sktl (skittles)
- SMSr (Sphingomyelin synthase related)
- Tango14 (Transport and Golgi organization 14)
- Ttc7 (Tetratricopeptide repeat domain 7)
- Uvrag (UV-resistance associated gene)
- Vps15 (Vacuolar protein sorting 15)

GO term: phospholipid biosynthetic process
The chemical reactions and pathways resulting in the formation of a phospholipid, a lipid containing phosphoric acid as a mono- or diester.
Identifier: GO:0008654
Synonyms: phospholipid anabolism; phospholipid biosynthesis; phospholipid formation; phospholipid synthesis
Parent terms: is a phospholipid metabolic process; is a lipid biosynthetic process; is a organophosphate biosynthetic process
Child terms with annotated genes: dolichyl diphosphate biosynthetic process (1); sphingomyelin biosynthetic process (1); isopentenyl diphosphate biosynthetic process (4); dolichyl monophosphate biosynthetic process (7); trans, trans-farnesyl diphosphate biosynthetic process (1); glycerophospholipid biosynthetic process (89); dimethylallyl diphosphate biosynthetic process (1); dolichol phosphate mannose biosynthetic process (3); ceramide phosphoethanolamine biosynthetic process (1)
